Organism: Homo sapiens
Source: Harmonizome dataset HPO Gene-Disease Associations
Set type: phenotype
Association: gene-phenotype associations by mapping disease genes to disease phenotypes
Measurement: association by data aggregation

Genes (9):
- C4A (complement C4A (Chido/Rodgers blood group))
- HLA-B (major histocompatibility complex, class I, B)
- IL10 (interleukin 10)
- IL12RB2 (interleukin 12 receptor subunit beta 2)
- IL23R (interleukin 23 receptor)
- MEFV (MEFV innate immunity regulator, pyrin)
- NOD2 (nucleotide binding oligomerization domain containing 2)
- STAT4 (signal transducer and activator of transcription 4)
- TLR4 (toll like receptor 4)

Set: optic neuritis
An optic nerve disease that results_in inflammation located_in optic nerve which may cause a complete or partial loss of vision. (Human Disease Ontology, DOID_1210)
Link: http://compbio.charite.de/hpoweb/showterm?id=HP:0100653
